# Miyoshi muscular dystrophy 3

Organism: Danio rerio
Source: Alliance of Genome Resources disease annotations
Evidence codes: IEA electronic annotation

A Miyoshi muscular dystrophy that has material basis in mutation in the ANO5 gene on chromosome 11p14.

Associated genes (2):
- ano5b (anoctamin 5b): implicated via orthology, IEA based on ANO5 (Hsa)
- ano5a (anoctamin 5a): implicated via orthology, IEA based on ANO5 (Hsa)

Identifier: DOID:0070201
Synonyms: Miyoshi myopathy 3; MMD3
Parent terms: is a autosomal recessive disease; is a Miyoshi muscular dystrophy
